Organism: Homo sapiens
Source: ChEA3 tissue library, skin
Content: genes co-expressed with the factor in samples of this tissue

Co-expressed genes (300):
AMER3, LLNLF-187D8.1, PDE11A, RPS2P45, RP4-569D19.5, HTATSF1P1, SLC26A4, MYO3B, RPS3AP46, SCUBE1, CFAP157, ADRB1, HMGN1P14, PPIL6, LRRC4C, SULT1A1, CNR2, PCDHB1, CRB1, CDKL1, ARHGAP44, DOK2, SLC25A48, ZNF66, CTC1,
TRIM72, GDPGP1, LRRC37A, KLHL30, PPM1N, GCM1, RP5-994D16.11, CD3G, DPP6, SYT12, PCNX2, MS4A10, SLC60A2P1, SUZ12P1, CELF5, SHOX, CACNA1E, FAM110D, EMX2, ZNF333, ABC7-42418200C9.1, RP5-928E24.4, KLLN, ZC2HC1C, AC091493.1,
MIR9-1HG, CNDP1, MMACHC, CACNA1A, U2AF1L4, SHROOM1, RP1-34L19.1, BTBD7P1, GPR35, RP11-350G24.2, ALG14, TRIM41, GBP1P1, AC083899.1, EFR3B, SIX3, TMC5, RP11-93O17.2, TBR1, HIF3A, ZNF578, PEAK3, AFMID, LMO3, PGBD4,
HES7, USF1, NIFKP4, SYCP3, IDO2, PTGIR, RSRC1, PAK5, HINT3, BCDIN3D, SLC3A1, MOGAT3, NOL4, ZNF414, UBTFL9, MIA2, RPGRIP1, CSF2RA, FBXL17, MTHFD2P1, C16orf54, RP11-451G4.2, ANKS4B, ELAVL3, STK31,
H2BC26, ZNF268, ANKRD13D, ZSWIM1, FOXB1, CELF4, SPATA4, GPLD1, RP11-820K3.2, CACNA1D, KB-1980E6.2, SERAC1, ZNF688, PCSK6, DAW1, CTD-2062F14.2, RP11-503N18.5, RHD, NEUROD1, PCDH17, TFAP4, GPR83, RSKR, ARID3A, GPR85,
PPARA, CAMK2B, KXD1, CCNC, EEF1DP6, RP11-703I16.3, RP11-44M6.3, SFI1, RNASEH2B, SLC29A4, AC008686.1, PDGFA, FSCN1P1, RP11-113I24.1, DLX6, SIAE, RP11-214K3.25, PIGX, ZNF320, PRCP, OPRK1, RP11-628J14.1, GNPTAB, RP11-154D6.2, RP11-507M3.1,
RP11-354K4.1, CNKSR2, ZNF280B, TIPE1, TSPY14P, RP11-677O4.5, IGHD2OR15-2A, IGHD2OR15-2B, USP9YP18, MARVELD3, LANCL3, KIAA1210, LA16C-2F2.5, REXO1L5P, IGHVII-22-1, IGHVIII-67-3, RP11-598G2.1, RP4-655C5.7, RP11-413N13.1, RP11-726G23.8, IGHVIII-26-1, UBDP1, CTD-3216D2.4, RAB9AP5, ELOCP10,
ELOCP34, ELOCP12, ELOCP6, NUP210P2, RP11-5K16.3, GU182338.2, REXO1L9P, LL22NC03-102D1.16, USP9YP16, RP11-468N14.8, RP11-529J17.5, RP11-586K12.5, IGHVII-67-1, CTD-2057D4.2, RP11-76H14.5, IGHD3OR15-3A, IGHD3OR15-3B, AC010518.3, RP11-1437A8.2, TRIM60P10Y, NMTRS-TGA3-1, RP1-81D8.6, RP11-395E19.5, AC005042.1, AC006499.9,
AC008622.1, AC009121.1, AC011380.1, AC012363.1, AC016734.1, AC018902.1, AC022210.1, AC026449.1, AC055866.1, AC063956.1, AC063956.2, AC069499.1, AC073130.2, AC104581.1, AC105009.1, AL138751.1, AL158839.1, AL162426.1, AL356135.1, AP001888.1, CH17-184J24.2, CH17-184J24.3, CH17-184J24.4, CH17-220P3.1, CH17-220P3.2,
CH17-220P3.3, CR759815.1, CR847794.1, CT476828.15, CT476828.7, CT476828.8, GU182339.6, GU182343.5, GU182351.11, GU182354.3, GU182354.5, GU182358.3, IGHD1-1, IGHD1-14, IGHD1-20, IGHD1-26, IGHD1-7, IGHD1OR15-1A, IGHD1OR15-1B, IGHD2-21, IGHD4-11, IGHD4-17, IGHD4-23, IGHD4-4, IGHD4OR15-4A,
IGHD4OR15-4B, IGHD5-12, IGHD5-18, IGHD5-24, IGHD5-5, IGHD5OR15-5A, IGHD5OR15-5B, IGHD6-13, IGHD6-19, IGHD6-25, IGHD6-6, IGHD7-27, IGHV1OR16-2, IGHVIII-22-2, REXO1L10P, RP1-66C13.2, RP11-145M9.2, RP11-147B8.3, RP11-157B13.10, RP11-23E10.5, RP11-324E6.8, RP11-32B5.4, RP11-483E23.12, RP11-536P16.11, RP6-166C19.17,
RP6-166C19.18, RP6-166C19.20, RP6-166C19.23, SPDYE13, TRBD1, TRDD1, TRDD2, TRDD3, USP9YP24, VN1R105P, WI2-1043J20.1, XXBAC-BCX105G6.11, DNAJC19P2, USP9YP33, WI2-2221J1.1, AL049872.1, AC008641.1, GU182352.6, TSPY23P, SLC25A1P2, IGHVIII-25-1, RP11-373F14.1, RP11-27G13.5, IGLV3-31, IGLVVII-41-1

Transcription factor: HNF1B (HNF1 homeobox B)
